GO term: FAD-dependent H3K4me/H3K4me3 demethylase activity
Species: Schizosaccharomyces pombe
Database: Gene Ontology annotations
Description: Catalysis of the removal of a methyl group from a di- or a monomethyl-lysine residue at position 4 of the histone H3 protein. This is a flavin adenine dinucleotide (FAD)-dependent amine oxidation reaction.
Identifier: GO:0140682
Synonyms: histone H3-di/monomethyl-lysine-4 FAD-dependent demethylase activity
Parent terms: is a oxidoreductase activity, acting on paired donors, with incorporation or reduction of molecular oxygen; is a histone H3K4 demethylase activity
Aspect: molecular function
Evidence codes: IEA electronic annotation; ISS sequence or structural similarity

Genes annotated directly (2):
- lsd2 (histone demethylase SWIRM2): enables, IEA; ISS
- lsd1 (histone demethylase SWIRM1): enables, IEA; ISS
